# Orbital area, medial part, layer 6a

Organism: Mus musculus
Source: Enrichr library Allen Brain Atlas
Set type: genes expressed above or below the brain average in a brain structure
Resource: http://www.brain-map.org/

Up-regulated or higher (301):
Elp1 Kctd20 Hspbp1 Krt80 Rbm17 Nacc1 Pfkl Creg2 Adnp Tmem196 Tollip Cdh10 Cox19 Atp2a2 Nudt11 Capzb Nr2c1 Myl4 Crkl Gpbp1l1 Cul4a Atp5mk Wipf2 Tmem94 Frmpd4
Clcf1 Obi1 Vps4b Commd4 Dyrk1a Elf1 Pigh KIAA1462 Rnf114 Esco1 Ide Mb Gpr139 Arid3b Hdgf Ly6g6c Sulf2 Arhgap25 Tsn C9ORF41 Hgs Hrh1 Lypd6 Chsy3 Cct6a
Ezh1 Bpnt1 Sel1l Ppt1 Sorcs3 Chic2 Rnpep Strbp Sec24c Mtmr6 Cog3 Fkrp Med11 Zmat2 C19ORF53 Neu1 Aggf1 Evi5 Rpl7l1 Inppl1 Cdk13 Epn2 Dusp7 Fam3c KIAA1244
Psmb6 Palm3 Nipsnap2 Ptges Vmp1 Gpr82 Kbtbd12 Ctnna2 Snx13 Ubqln4 Spock1 Imp4 Omg Ostm1 Ndufb4 Ddx42 Mrps7 Tada3 Cxcl12 Dnttip1 Afg2a Nfatc1 Stk11 Abcb11 Nmt1
ZNF839 Slc43a3 Herc4 S1pr3 Tmem238 Syngr1 Pik3cb Tle4 Ttk Gadl1 Ppa1 Cd22 Aip Mphosph10 Tmem121 Dusp23 Gmpr Gfra2 Cpa6 Arhgap32 Htatip2 Tmed1 Fzd6 Cnrip1 Lemd3
Slc25a22 Wwox Epcam Fam131b Dusp3 C15ORF57 Nhlrc3 Pamr1 Dpys Dsg3 Stk40 Abcd1 Ccdc124 Satb2 Spaca4 C19ORF57 Ube2k Tox Marchf5 Il11ra1 Spred3 Atp6v1h Heatr1 Bub1b Wwc1
Aldh1b1 Ipo5 C14ORF80 Fhod3 Yipf1 RNF113A Trak2 CDK11A Psmc2 Kcnb2 Ppm1k Dkk3 Lactb2 Cdkn1a Tmem50a Wdr12 Msl3 Ppid Adgrf1 Col12a1 Wnt10a Prickle1 Grm3 Septin9 Psma1
Tbc1d24 Morn1 Lman1l Pnrc1 Golm2 Zmym2 Gins1 Ptcd2 Eipr1 Nsd3 Scn10a Nsfl1c Mfn2 Ppm1g Trim21 Rab22a Mbip Asap2 Nudt18 Satb1 Sytl2 Trmt1 Dip2b Scarf2 Exosc2
C19ORF68 Yy1 Tmem175 Gtf3c1 Azin1 Sag Gdf5 Smurf1 Pde4dip Tmem64 Smpd1 Cdh11 Svop Sack1b Map3k10 Btrc Fbxl2 Ephb6 S100a6 Cyfip2 Adam10 Hivep1 Hmgxb3 Pmpca Dnajc13
Dnmt1 Nr4a1 Cort Per1 Brd9 Stc1 Sh3bgrl3 Tnr Or2t6 Psmd1 Wipi2 Snx10 Vps13b Mettl3 Raph1 Rapgef1 Krt26 Zfp287 Snw1 Hip1r Tmed9 Atl1 Ntaq1 Actr8 Igsf21
Tnpo2 Traf4 C5ORF49 Eif2b5 Pcdh10 Slc5a8 Slc26a3 Oscp1 Taf15 Apbb1 Hspa4 Doc2a Adgrl1 Srr Csmd1 Sbno1 Sft2d1 Tmem201 Rgs11 Insig2 Leng9 Cdyl2 Cdk5rap1 Gli3 Usp37
Slc1a2 Mbd5 Psip1 D130043K22Rik Pacs1 Tmem63c Aimp1 Prpf18 Dicer1 Asb7 Slc37a3 Cxcr4 Usp14 Tulp3 Snai3 Vps29 Ndst1 Septin1 Eapp Rbfox2 Bltp3b Copz1 St6gal2 Afap1l1 Ppme1
Ptp4a3

Down-regulated or lower (300):
Abcc2, Ace, ACSM2A, Adamts14, Adpgk, Aebp1, AIM1, Aknad1, Aktip, Ampd2, Angpt2, Angptl1, Ano7, Aox1, Apeh, Apobr, Arhgap9, Arl9, Arrdc1, Arsk, As3mt, Asf1b, Atp13a4, Banf2, Birc7,
Bmp15, Btd, C11ORF53, C19ORF47, C1ORF194, C1ql2, C4ORF50, C5ar1, Cachd1, Card9, Carhsp1, Cav1, Ccdc127, Ccdc137, Ccdc54, Ccdc63, Ccdc78, Ccs, Cdh23, Cdkn2d, Cenpq, Cfl2, Chchd5, Chdh, Chlsn,
Chrna1, Ciao1, Cideb, Cldn14, Cldn8, Clec4n, Clec5a, Clic6, Cln3, Cox18, Crip3, Crot, Csad, Csnk1g3, Cubn, Cyp26b1, Cyp2s1, Cytl1, Dach2, Dapl1, Dcdc5, Dcxr, Dennd1b, Dip2c, Dlx5,
Dnai7, Dpm3, Dpy19l2, Dpy19l4, Eci2, Edaradd, Eef1d, Eef2kmt, Efhd1, Eif2b2, Eif4ebp2, Elovl1, Elovl5, Epgn, Epha1, Ephb4, Ephx3, Esm1, Esyt1, Ets1, Exosc3, Fam174a, Fbln1, Fbln5, Fbxo5,
Fmn1, Fmod, Foxn2, Foxo4, Frg1, Frrs1, Fshb, Fstl1, Fxyd1, Gc, Gbp4, Gnpnat1, Gosr1, Gpld1, Grin2d, Gucy2f, Gyg1, Haus8, Hc, Ppox, Heatr6, Hemk1, Hgsnat, Hoga1, Id4,
Igf2bp3, Igsf10, Il1r1, Il6st, Inpp4b, Irag1, Isoc1, Itih2, Katna1, Kcne2, KIAA2022, Klhl8, Klrd1, Kmt5c, Kptn, L3mbtl3, Ldlr, Ldoc1, LOC100130301, LOC101928761, Lrrc1, Lrrc52, Ltb4r1, Ly6g5b, Gck,
Gckr, Mc1r, Mcc, Me2, Med31, Mepe, Mfap5, MGC50722, Mill2, Mphosph6, Mrpl35, Mrps35, Msl1, Mtmr10, N4bp2, Nat8, Nek11, Neu2, Nfkbie, Nhs, Nipsnap3a, Nle1, Nlrp5, Nmu, Nop53,
Nts, Nup43, Nutf2, Nxn, Or13d1, Or51a7, Or52h1, Orc3, P2ry1, Padi6, Papln, Pappa2, Pard3, Parva, Patl2, Pfkfb1, Pglyrp1, Phf20, Pjvk, Pkd2l1, Pla2g7, Pomc, Pou2af1, Prelp, Prlr,
Prr15, Prr5l, Prr9, Prss58, Ptafr, Ptch1, Ptprcap, Qprt, Rab43, Rad9b, Raf1, Rassf6, Rbpms2, Rcan3, Rcl1, Rd3, Rec8, Reep4, Renbp, Retn, Rgs1, Rhod, Rnf115, Rnf185, Rpl12,
Rsu1, Sass6, Cd36, Sdsl, Sft2d2, Shmt2, Sirt3, Slc17a6, Slc22a15, Slc22a5, Slc23a1, Slc26a2, Slc29a1, Slc2a4, Slc2a5, Slc34a2, Slc45a3, Slc6a9, Slc7a13, Smpdl3b, Snrnp25, Spag6, Sparc, Srebf1, Srgap1,
Stat5a, Stmn4, Suox, Susd3, Syce3, Sycp3, Taar5, Tacr3, TAS2R41, Tbrg4, Tekt4, Tespa1, Tlr7, Tmem117, Tmem190, Tmem37, Tmem41a, Tmem95, Tmt1b, Tns2, Tpp1, Tram1l1, Triml1, Ttll3, Ube2f,
Ube2r2, UGT1A3, Unc13d, Uts2, Vash2, Vdr, Vma22, Vps13c, Vwf, Washc4, Wdr55, Wnt1, Xkr9, Yipf6, Zbbx, Zbtb11, Zdhhc20, Zfp263, Zfp423, Zfp521, Zg16, Zic4, ZNF566, Znhit6, Zup1
